PMC7784492-MCS005629Xu.nxml--Up-regulated Genes
Homo sapiens, Enrichr library Rummagene signatures

Study: PMC7784492
Set type: gene sets mined from supplementary tables of open-access papers
Resource: https://rummagene.com/

Labelled up (34):
SSX1, CEACAM7, PSG7, SSX4B, SSX9P, MUC4, CEACAM6, SSX7, SSX2B, PSG3, SOX2, MUC16, HES6, TNFSF10, SSX4, PSG1, SSX5, PSG4, PSG6, KLF5, SSX8P, SSX6P, CEACAM5, TMPRSS2, CEACAM1,
HUNK, MLLT3, DCAF12L2, SSX2, PSG8, PSG9, DCAF12L1, PTHLH, SSX3
